Organism: Schizosaccharomyces pombe
Source: PomBase single-locus phenotype annotations

Genes whose perturbation gives this phenotype (6):
- atf1 (Atf-CREB family transcription factor Atf1): atf1delta (deletion, Western blot assay) PMID:18235227; atf1delta (deletion, Western blot assay) PMID:8824588
- crm1 (karyopherin/importin beta family nuclear export signal receptor Crm1): crm1-809 (amino_acid_mutation, Not assayed or wild type, Western blot assay) PMID:10233152
- pim1 (RCC1 family Ran GEF): pim1-d1 (unknown, Not assayed or wild type, Western blot assay) PMID:10233152
- pyp2 (protein tyrosine phosphatase Pyp2): pyp2delta (deletion, Western blot assay) PMID:10233152; pyp2delta (deletion, Western blot assay) PMID:7657164
- rga4 (Rho-type GTPase-activating protein Rga4): rga4delta (deletion, Western blot assay) PMID:20164182
- sin1 (MAP kinase-interacting protein Sin1): sin1delta (deletion, cell growth assay) PMID:10428959

Phenotype: increased duration of protein phosphorylation during cellular response to salt stress
A cellular process phenotype observed in the vegetative growth phase of the life cycle in which the duration of protein phosphorylation is longer than normal during a cellular response to salt stress. All phosphorylation may be affected, or only phosphorylation of specific proteins, or even specific sites within specific proteins.
Identifier: FYPO:0004062
Synonyms: increased duration of protein phosphorylation during cellular response to salt stress during vegetative growth; prolonged protein phosphorylation during cellular response to salt stress
Parent terms: is a abnormal protein modification during vegetative growth
